GO term: L-serine ammonia-lyase activity
Species: Homo sapiens
Database: Gene Ontology annotations
Description: Catalysis of the reaction: L-serine = pyruvate + NH4+.
Identifier: GO:0003941
Synonyms: L-serine deaminase activity; L-serine hydro-lyase (deaminating) activity
Parent terms: is a ammonia-lyase activity
Aspect: molecular function
Evidence codes: EXP inferred from experiment; IBA biological aspect of ancestor; IDA direct assay; IEA electronic annotation; ISS sequence or structural similarity

Genes annotated directly (3):
- SDS (serine dehydratase): enables, IDA PMID:15618015; IDA PMID:15689518; IDA PMID:16580895; IDA PMID:18342636; 2 more
- SDSL (serine dehydratase like): enables, IDA PMID:16580895; EXP PMID:18342636; IEA; IBA
- SRR (serine racemase): enables, IDA PMID:18812225; IEA; ISS; IBA
